Organism: Caenorhabditis elegans
Source: WormBase development annotations

Genes expressed at this stage: WBPaper00040986 (72):
die-1, tlp-1, tbx-9, F21D5.9, nhr-171, nhr-68, T22C8.3, eef-1A.1, cnd-1, egl-27, gadr-1, C25D7.10, mnm-2, rbm-26, eor-1, saeg-2, lin-32, ttx-3, ama-1, ceh-21, myrf-2, pha-4, sup-37, elt-1, C50F7.5,
tbx-8, tps-2, ceh-41, ceh-32, nhr-23, pbrm-1, rad-54.L2, dpy-31, nhr-69, nfyb-1, pros-1, sma-9, nhr-25, fkh-4, tbx-11, ceh-16, lin-11, pal-1, ceh-43, nhr-49, moe-3, egl-5, cdc-5L, glp-1, sdz-28,
lsy-27, vab-7, alr-1, mab-5, mir-57, ceh-6, B0310.2, attf-4, F16B12.6, unc-130, R144.3, pgp-3, elt-6, lin-26, cep-1, madf-10, ges-1, lin-39, dhhc-10, zip-8, swsn-7, dsl-1

Life stage: 310 min post first-cleavage Ce
The time period encompassing the 310th minute post first cleavage at 20 Centigrade with respect to Sulston's lineage tree.
Identifier: WBls:0000421
Parent terms: is a occurrent; is a C. elegans life stage occurring during enclosing embryo; part of enclosing embryo Ce
